Organism: Homo sapiens
Source: Human Phenotype Ontology gene annotations

Genes with this phenotype in their diseases (11):
- M1AP (meiosis 1 associated protein): spermatogenic failure 48 (OMIM:619108)
- MOV10L1 (Mov10 like RNA helicase 1): spermatogenic failure 73 (OMIM:619878, 1/1)
- MSH5 (mutS homolog 5): spermatogenic failure 74 (OMIM:619937, 1/1)
- PNLDC1 (PARN like ribonuclease domain containing exonuclease 1): spermatogenic failure 57 (OMIM:619528, 4/4)
- RBBP7 (RB binding protein 7, chromatin remodeling factor): X-linked spermatogenic failure 9 (OMIM:301137, 2/2)
- SYCE1 (synaptonemal complex central element protein 1): spermatogenic failure 15 (OMIM:616950, 1/1)
- TDRD9 (tudor domain containing 9): spermatogenic failure 30 (OMIM:618110, 3/3)
- TERB1 (telomere repeat binding bouquet formation protein 1): spermatogenic failure 60 (OMIM:619646, 3/3)
- TERB2 (telomere repeat binding bouquet formation protein 2): spermatogenic failure 59 (OMIM:619645, 1/1)
- TEX11 (testis expressed 11): spermatogenic failure, X-linked, 2 (OMIM:309120, 5/5)
- XRCC2 (X-ray repair cross complementing 2): spermatogenic failure 50 (OMIM:619145, 2/2)

Further genes annotated to more specific terms (7):
KASH5, RNF212, SHOC1, SPATA22, STAG3, TEX15, ZMYND15

Phenotype: Spermatogenesis maturation arrest
Maturation arrest (MA) is defined as germ cells that fail to complete maturation. Uniform MA is characterized by spermatogenic arrest at the same stage of spermatogenesis throughout the seminiferous tubules. MA is subcategorized into early MA, in which only spermatogonia or spermatocytes are found, and late MA, in which spermatids are detected without spermatozoa.
Identifier: HP:0031038
Synonyms: Meiotic maturation arrest of spermatogenesis
Parent terms: is a Abnormal spermatogenesis
Child terms with annotated genes: Spermatocyte maturation arrest (6); Round spermatid arrest (1)
